Transcription factor: SOHLH1 (spermatogenesis and oogenesis specific basic helix-loop-helix 1)
Species: Homo sapiens
Database: ChEA3 tissue library, muscle
Content: genes co-expressed with the factor in samples of this tissue

Co-expressed genes (300):
NTN5, PRDM12, MAGEB1, BPIFB4, RP4-668E10.2, IGLJ2, BPIFB3, ZNF861P, DMRTA2, CYP27B1, CCDC154, TRAJ49, TRBV20-1, MAGEC1, DRGX, RP11-342M3.2, VENTXP5, TLX3, RP11-692C24.3, DCX, LRRC10B, CTDSP2, MROH3P, RP11-655G22.2, RP11-320N7.1,
C1orf94, CDK4, LA16C-349E11.1, CELA2B, SPOCK3, SHMT2, OS9, FGFR4, TRAJ35, GLI1, RP11-715L17.1, UCN3, OPRD1, TSPAN31, PEG3, PVALEF, ALK, ZIM2, PADI3, MARCHF9, HHIPL2, RP11-2G1.2, ZBTB39, NPIPB1P, HTR3E,
TOP3A, CMTM2, NDST4, SLC26A10P, METTL1, TPRX1P1, SKP2, KCNC1, MARS1, LACTBL1, RP11-546B8.6, CXorf65, OLIG2, JAKMIP2, SPATA31C2, LMTK1, B4GALNT1, POU4F1, GS1-590J6.2, RP11-551L14.7, CTD-2343P13.1, MYOD1, FUT2BP, AKAP8P1, TMEM151B,
DTX3, PIP4K2C, EEF1AKMT3, CBX2, FOXD4L1, RP11-21I4.3, SOX8, ARHGEF25, MARK2P9, TRAJ32, RPP40P2, N4BP3, TFAP2E, DBX1, MBD6, FCRLA, ZDHHC22, RAI1, CIMIP2C, RIPPLY1, BRINP1, TP73, TSPY5P, MEST, RP5-1121H13.1,
TSFM, RP11-262H14.5, RP11-267C16.2, CTC-278L1.1, RP11-640I15.2, OTUD3, SRMP1, FBXO41, GID8, NXPH4, GRIN1, RP11-406A20.5, RP11-168P6.2, GP6, AC005077.7, GNG13, AGAP2, TRAJ36, ARRB1, TOX3, TMEM278, TBCD, RP1-85D24.3, RP1-224A6.8, EYA2,
RP11-22B23.2, NELFCD, KRT18P27, RP11-261B23.2, KIF18B, C1QTNF2, CHST8, RP11-365D9.1, CTD-2318O12.1, GBX2, EFHD2, E2F2, CAMK2N2, KIF26A, RP11-571M6.15, MTND2P15, PIPOX, SRP68P2, TRAJ48, TRAJ13, NELL1, NKX2-4, NECTIN1, SPDYE20P, AP006288.1,
TSPAN12, MKI67, PROP1, MYCN, SAPCD2, RP11-68D16.1, LMX1B, SEZ6, SEMA6B, PLCG1, FBL, OVOL3, ZBED4, COX5BP8, CENPF, MTCO1P23, ZC3HAV1L, HS6ST2, INHBC, PAX2, CARD9, SNX18P7, HMGB1, SLF2, DDX27,
USP22, SMCR8, TRAJ8, LUZP2, GEN1, FOXD4L3, TRAJ6, KRT18P24, PRR20FP, GPM6B, MGAT5B, TCF7L1, OTX1, CENPO, VASH2, OR10R1P, SLC25A24P2, PITX3, SNRPFP4, KRABD5P1, FOXO3B, WDR75, KRT80, NBPF4, CTA-246H3.11,
CXCR4, DUX4L20, DUX4L22, DUX4L23, DUX4L24, VENTXP3, MTCO1P4, SS18L2P1, AC013442.1, TMSB15A, GAD1, E2F1, TRAJ55, AP000889.1, OGFOD3, RP11-597M17.3, EIF4A3, KIAA1614, PITPNM3, TRAJ29, DBIP2, RRM2, GTSE1, FAM110A, BRD3,
HES3, RP11-781P14.3, PGAM5P1, TRAJ57, SORCS1, PTGER4P2, C21orf58, TACR3, NCAPD2, COL27A1, LEMD1, FANCB, MED22, RP11-51E20.1, SYT8, GNAS, ANKRD54P1, DBH, SLC32A1, RPL21P103, ZNF29P, MDFI, SEMA6A, MAPK15, GPR62,
TRMT112P1, LRP5L, CAPN11, PREX1, ADM5, TSHZ3, RP5-903E17.2, SS18L1, CAMK4, BNIP3P17, KCNK5, CCNE1, SNRNP200, SUMO1P2, INCENP, TEX14, UHRF1, UBE2C, USP41P, MTCL2, CTD-2576D5.2, FOXD4, NSD2, BCAN, RP11-643N23.1,
SKA3, ASH2LP1, CICP16, PPP4R4, CPAP, RP13-147D17.1, RP5-1168A5.1, IGLV3-7, TMEM190, CPA2, F12, CNTRL, DTX4, FUT3, CSRNP2, CPNE9, PASK, ZNF804A, ZNF878, NASP, ARSF, DSTNP5, PROM1, ZNF887P, LEFTY1
